syndactyly-telecanthus-anogenital and renal malformations syndrome
Rattus norvegicus, Rat Genome Database disease ontology annotations

A syndrome characterized by toe syndactyly, telecanthus and anogenital and renal malformations that has material basis in heterozygous mutation in the FAM58A gene on chromosome Xq28.

Identifier: DOID:0111931
Synonyms: STAR; STAR Syndrome; Syndactyly with Renal and Anogenital Malformations; toe syndactyly, telecanthus, and anogenital and renal malformations
Parent terms: is a autosomal dominant disease; is a syndactyly; is a syndrome; is a Urogenital Abnormalities; is a Hypertelorism
Evidence codes: ISO sequence orthology

Genes annotated directly (1):
- Ccnq (cyclin Q): ISO from OMIM; ISO from CTD PMID:18297069; ISO from ClinVar PMID:25741868
